WP1273 Folic Acid Network
Mus musculus, miEAA, miRWalk Pathways mature

microRNAs (5):
mmu-miR-9-5p, mmu-miR-26a-5p, mmu-let-7b-5p, mmu-miR-124-3p, mmu-miR-758-3p
